metal resistance: decreased (arsenite(3-))
Saccharomyces cerevisiae S288C, Saccharomyces Genome Database phenotype annotations

Parent terms: is a metal resistance: decreased

Genes whose perturbation gives this phenotype (5):
- HOG1 (mitogen-activated protein kinase HOG1): null, classical genetics PMID:35139143; reduction of function, classical genetics PMID:35139143
- MCA1 (Ca(2+)-dependent cysteine protease MCA1): null, classical genetics PMID:17627776
- SOD1 (superoxide dismutase SOD1): null, classical genetics PMID:17627776
- UGA4 (Uga4p): null, classical genetics, sodium ortho-arsenite (1mM), reduced survival with 50%–80% fewer colonies relative to WT when exposed to mild concentrations of N PMID:41801246
- YBR062C (uncharacterized protein): null, classical genetics, sodium ortho-arsenite (1mM), reduced survival with 50%–80% fewer colonies relative to WT when exposed to mild concentrations of N PMID:41801246
